Organism: Mus musculus
Source: Gene Ontology annotations
Aspect: biological process
Evidence codes: IEA electronic annotation; ISO sequence orthology

Genes annotated directly (2):
- Ghrl (ghrelin): involved in, IEA; ISO
- Ptger4 (prostaglandin E receptor 4 (subtype EP4)): involved in, ISO

GO term: negative regulation of circadian sleep/wake cycle, REM sleep
Any process that stops, prevents or reduces the duration or quality of rapid eye movement (REM) sleep.
Identifier: GO:0042322
Synonyms: down regulation of circadian sleep/wake cycle, REM sleep; down-regulation of circadian sleep/wake cycle, REM sleep; downregulation of circadian sleep/wake cycle, REM sleep; negative regulation of REM sleep
Parent terms: is a regulation of circadian sleep/wake cycle, REM sleep; is a negative regulation of circadian sleep/wake cycle, sleep
Regulates: negatively regulates circadian sleep/wake cycle, REM sleep
